Organism: Drosophila melanogaster
Source: Alliance of Genome Resources curated wild-type expression

Genes expressed here (1):
- bnl (branchless): (third instar larval stage, in situ reporter) PMID:28502613

Structure: embryonic/larval tracheal transverse connective 4
Any embryonic/larval tracheal transverse connective (FBbt:00000254) that is part of some tracheal metamere 4 (FBbt:00005029).
Identifier: FBbt:00000258
Synonyms: TC4
Parent terms: is a embryonic/larval tracheal transverse connective; part of tracheal metamere 4
